GO term: RNA catabolic process
Species: Dictyostelium discoideum
Database: Gene Ontology annotations
Description: The chemical reactions and pathways resulting in the breakdown of RNA, ribonucleic acid, one of the two main type of nucleic acid, consisting of a long, unbranched macromolecule formed from ribonucleotides joined in 3',5'-phosphodiester linkage.
Identifier: GO:0006401
Synonyms: RNA breakdown; RNA catabolism; RNA degradation
Parent terms: is a RNA metabolic process; is a nucleic acid catabolic process
Child terms with annotated genes: mitochondrial RNA catabolic process (2); mRNA catabolic process (68); miRNA catabolic process (1); rRNA catabolic process (10); snRNA catabolic process (2); sno(s)RNA catabolic process (2); tRNA decay (7); DNA replication, removal of RNA primer (1); polyadenylation-dependent RNA catabolic process (4); RNA surveillance (24); CUT catabolic process (5)
Aspect: biological process
Evidence codes: IBA biological aspect of ancestor; IEA electronic annotation

Genes annotated directly (5):
- DDB_G0270966 (hypothetical protein): involved in, IBA
- DDB_G0275633 (DEAD/DEAH box helicase): involved in, IEA; IBA
- DDB_G0280259 (hypothetical protein): involved in, IBA
- DDB_G0295845 (ribonuclease T2): involved in, IBA; IEA
- ddiA (ribonuclease T2): involved in, IBA; IEA

Genes annotated directly: involved in, IEA (6):
DDB_G0277211, DDB_G0291416, DDB_G0292692, DDB_G0277705, DG1091, DDB_G0270096

Further genes annotated to more specific terms (82):
- DDB_G0278425 (hypothetical protein)
- mrt4 (mRNA turnover protein 4)
- DDB_G0273137 (hypothetical protein)
- ints4 (HEAT repeat-containing protein)
- DDB_G0285991 (hypothetical protein)
- DDB_G0275289 (cell differentiation family, Rcd1-like protein)
- DDB_G0287243 (hypothetical protein)
- DDB_G0277761 (hypothetical protein)
- DDB_G0295737 (PAP/25A-associated domain-containing protein)
- ncbp1 (initiation factor eIF-4 gamma middle domain-containing protein)
- DDB_G0288241 (hypothetical protein)
- DDB_G0272056 (NOT2/NOT3/NOT5 family protein)
- DDB_G0272470 (hypothetical protein)
- DDB_G0292932 (hypothetical protein)
- xrn1 (5'-3' exoribonuclease)
- DDB_G0289461 (endonuclease/exonuclease/phosphatase domain-containing protein)
- pan3
- DDB_G0279251 (RmlC-like cupin family protein)
- DDB_G0284053 (hypothetical protein)
- DDB_G0281431 (hypothetical protein)
- DDB_G0269278 (hypothetical protein)
- xrn2 (5'-3' exoribonuclease)
- lsm4 (LSM domain-containing protein)
- DDB_G0288469 (hypothetical protein)
- DDB_G0268186 (hypothetical protein)
- DDB_G0280251 (hypothetical protein)
- DDB_G0288137 (mitochondrial glycoprotein family member)
- DDB_G0276783 (hypothetical protein)
- capB (hypothetical protein)
- DDB_G0289921 (hypothetical protein)
- DDB_G0280285 (hypothetical protein)
- DDB_G0286697 (hypothetical protein)
- ncbp2 (RNA recognition motif-containing protein RRM)
- pan2 (WD40-like domain-containing protein)
- upf1 (regulator of nonsense transcripts 1)
- DDB_G0293614 (hypothetical protein)
- DDB_G0285435 (hypothetical protein)
- repG (flap structure specific endonuclease 1)
- ints7 (armadillo-like helical domain-containing protein)
- DDB_G0281363 (hypothetical protein)
- DDB_G0271962 (hypothetical protein)
- DDB_G0269778 (cell differentiation family, Rcd1-like protein)
- DDB_G0268244 (hypothetical protein)
- exosc10 (3'-5' exonuclease)
- DDB_G0274847 (hypothetical protein)
- ints9 (integrator complex subunit 9)
- DDB_G0285269 (CAF1 family protein)
- magoh (mago nashi protein)
- pelo (eukaryotic release factor 1 family protein)
- dcp2 (mRNA-decapping enzyme 2)
- lsm1 (LSM domain-containing protein)
- DDB_G0282101 (hypothetical protein)
- DDB_G0273617 (hypothetical protein)
- DDB_G0284577 (NOT2/NOT3/NOT5 family protein)
- DDB_G0291310 (hypothetical protein)
- rrpC (RNA-directed RNA polymerase)
- ints3 (integrator complex subunit 3)
- DDB_G0271396 (hypothetical protein)
- DDB_G0272748 (hypothetical protein)
- DDB_G0275005 (RING zinc finger-containing protein)
- ints11 (RNA-metabolising metallo-beta-lactamase domain-containing protein)
- DDB_G0284217 (CAF1 family protein)
- DDB_G0277055 (hypothetical protein)
- snd1 (Staphylococcus nuclease domain-containing protein)
- DDB_G0283447 (hypothetical protein)
- DDB_G0291328 (hypothetical protein)
- DDB_G0276203 (hypothetical protein)
- DDB_G0292240 (hypothetical protein)
- DDB_G0283063 (hypothetical protein)
- DDB_G0278757 (hypothetical protein)
- ints2 (integrator complex subunit 2)
- DDB_G0287979 (hypothetical protein)
- ints6 (initiation factor eIF-4 gamma middle domain-containing protein)
- smg1 (PIKK family protein kinase)
- DDB_G0271100 (hypothetical protein)
- DDB_G0271832 (hypothetical protein)
- DDB_G0281623 (eukaryotic initiation factor 4 gamma, middle domain-containing protein)
- DG1040 (hypothetical protein)
- DDB_G0285377 (hypothetical protein)
- lsm7 (LSM domain-containing protein)
- ints1 (integrator complex subunit 1)
- DDB_G0272997 (hypothetical protein)
